GRPR (Homo sapiens): relations recorded in curated interaction databases

GRPR interacts with ABCB6 (IntAct/BioGRID) [PMID 28514442, 33961781]; ACVR2B (IntAct/BioGRID) [PMID 28514442, 33961781]; ADCK1 (IntAct/BioGRID) [PMID 28514442, 33961781]; AGPAT4 (BioGRID) [PMID 33961781]; ARF5 (IntAct/BioGRID) [PMID 28514442, 33961781]; ARL5B (IntAct/BioGRID) [PMID 28514442]; ARL8B (IntAct/BioGRID) [PMID 28514442, 33961781]; ARV1 (IntAct/BioGRID) [PMID 28514442, 33961781]; ASPHD2 (IntAct/BioGRID) [PMID 28514442, 33961781]; ATL3 (IntAct/BioGRID) [PMID 28514442, 33961781]; ATP12A (IntAct/BioGRID) [PMID 28514442, 33961781]; ATP7B (IntAct/BioGRID) [PMID 28514442, 33961781]; BTAF1 (IntAct/BioGRID) [PMID 28514442, 33961781]; CDC42BPB (IntAct/BioGRID) [PMID 28514442, 33961781]; CDS1 (IntAct/BioGRID) [PMID 28514442, 33961781]; CEP250 (BioGRID) [PMID 23443559]; CLN3 (BioGRID) [PMID 33961781]; DHRS7 (IntAct/BioGRID) [PMID 28514442, 33961781]; DPH6 (IntAct/BioGRID) [PMID 28514442, 33961781]; DSTYK (IntAct/BioGRID) [PMID 28514442, 33961781]; F2R (IntAct/BioGRID) [PMID 28514442]; FADS1 (IntAct/BioGRID) [PMID 28514442, 33961781]; FAR2 (IntAct/BioGRID) [PMID 28514442]; FITM2 (BioGRID) [PMID 33961781]; FNDC3A (IntAct/BioGRID) [PMID 28514442, 33961781].
GRPR interacts with GJC1 (IntAct/BioGRID) [PMID 28514442, 33961781]; GNPAT (IntAct/BioGRID) [PMID 28514442]; GPR50 (IntAct/BioGRID) [PMID 28514442, 33961781]; GPR89A (IntAct/BioGRID) [PMID 28514442, 33961781]; GPR89B (BioGRID) [PMID 28514442, 33961781]; GRP (BioGRID/HPRD) [PMID 7838118, 12021405]; HCCS (IntAct/BioGRID) [PMID 28514442, 33961781]; LMBR1 (IntAct/BioGRID) [PMID 28514442, 33961781]; LMBRD2 (IntAct/BioGRID) [PMID 28514442, 33961781]; MAD2L2 (IntAct/BioGRID) [PMID 28514442, 33961781]; MBLAC2 (IntAct/BioGRID) [PMID 28514442, 33961781]; MFSD5 (IntAct/BioGRID) [PMID 28514442, 33961781]; MIPEP (IntAct/BioGRID) [PMID 28514442]; MT-CO1 (IntAct/BioGRID) [PMID 28514442]; MTG1 (IntAct/BioGRID) [PMID 28514442]; NDUFAF1 (IntAct/BioGRID) [PMID 28514442]; NSUN3 (BioGRID) [PMID 33961781]; PANX1 (IntAct/BioGRID) [PMID 28514442, 33961781]; PDK1 (BioGRID) [PMID 33961781]; PEX19 (BioGRID) [PMID 33961781]; PRXL2A (IntAct/BioGRID) [PMID 28514442, 33961781]; PTRH2 (IntAct/BioGRID) [PMID 28514442]; RAB32 (IntAct/BioGRID) [PMID 28514442]; RAB39B (BioGRID) [PMID 33961781]; RAB3B (IntAct/BioGRID) [PMID 28514442, 33961781].
GRPR interacts with RAB4A (IntAct/BioGRID) [PMID 28514442, 33961781]; RAP1B (IntAct/BioGRID) [PMID 28514442, 33961781]; RETREG2 (IntAct/BioGRID) [PMID 28514442, 33961781]; SLC19A2 (IntAct/BioGRID) [PMID 28514442]; SLC35G2 (IntAct/BioGRID) [PMID 28514442]; SLC6A8 (IntAct/BioGRID) [PMID 28514442, 33961781]; TAP1 (IntAct/BioGRID) [PMID 28514442, 33961781]; TMT1B (IntAct/BioGRID) [PMID 28514442, 33961781]; TTK (IntAct/BioGRID) [PMID 28514442, 33961781]; USP30 (IntAct/BioGRID) [PMID 28514442, 33961781]; ZNG1C (IntAct/BioGRID) [PMID 28514442, 33961781].